DLX4 (distal-less homeobox 4)
Homo sapiens, ChEA3 tissue library, upper GI

Content: genes co-expressed with the factor in samples of this tissue

Co-expressed genes (300):
RP11-30P6.1, RP11-616L12.4, EIF4A1P13, BPIFB5P, CST12P, RP11-350J20.9, RP13-461N9.2, RP11-618M23.1, ATP6V1G2-DDX39B, KRTAP24-1, SMPD4P2, TRIM49D1, RP11-16L9.1, ACTRT3, CTC-441N14.4, CDV3P1, OR2B2, AC023271.1, RPL18AP15, RP11-793H4.1, TSPY5P, RPL21P13, PF4, RP11-651J20.1, MS4A13,
HTR3A, C8A, RP11-293B20.2, RPL23AP24, OSBPL3, DDX4, ATP6V1B1, STATH, IQCF1, ST13P2, TAF9BP1, SSC4D, RPL7AP31, LINC00431, GJB7, NLRP2B, OR52T1P, EEF1A1P8, KBTBD11, RPL29P30, GREP1, AC093142.2, RNF19BPY, ZP2, RP11-406H23.5,
RPL26P3, CYP24A1, RP11-178C3.6, VWC2, RP11-950K24.2, TRIM15, GLS2, DNMT3B, GNAT2, SVOPL, CYLC2, HTR4, KRTAP4-16, TCP11, RPL5P4, MRPL19, ODAD3, AADACP1, MAFA, TTC29, CYP26B1, PIGV, GOLGA8O, CACNA2D4, SNX18P13,
ABCA17P, PPP3R1, SMPD4P1, DRC4, GATA3, HARS1, STON1-GTF2A1L, PDCL3P5, RPS7P4, GPX6, DNASE1L3, CCDC178, SYT3, DDIAS, RRAGC, RIN3, ZNF658B, MYO1H, HNRNPA1P16, RPL12P1, FAM187A, NRG4, FERMT1, PLCZ1, RNF180,
GXYLT2, RNFT1, SNRNP35, GM2A, SHMT2, ISG15, NSMF, OR7E162P, RCC1L, MYADML, LAPTM4B, ACBD4, CARD10, SLC7A8, DLK2, GRB2, SLC1A4, PRAG1, NUP188, PLPPR4, ZNF830, NHLH1, KCNJ5-AS1, RP11-324J13.1, RHBDL1,
C1QL4, ACKR4, BCAP31, KRT74, UBL4A, NPHS1, RP11-54O7.10, PAX7, MICAL2, GOT2, EGFR, ZNF815P, HOXC13, AJUBA, SSTR5, HMX1, USP9YP21, MCIDAS, LTBR, GEMIN8P4, SCD, COL17A1, SLC35G1, AC018641.7, DPP7,
SLC25A5P5, HOXD11, RCC2, NEK2P4, DEFB126, BST2, GOT1, RP5-961K14.1, MTX1LP, STIMATE, CDC25B, RALY, RP11-146E13.5, GAA, KRT9, SLC9A3P2, VAX2, HOXD12, PKM, TXNDC2, RP11-61N20.3, TLX1, EN1, AP4E1, WNT7B,
RP11-5P18.10, SNRNP200, KCTD5, EMX1, ADGRG1, ABHD17AP4, TMCO5B, BCL2L13, OTULIN, ANKRD62P1, MCM4, BORCS8, HOXD13, HOXC10, XRCC6, LDHA, CNOT9, SLC39A1, NGEF, MCM7, RP11-467J12.4, RP11-651P23.4, TENT4A, APCDD1, ALG1L6P,
ULBP3, INHA, KLK14, DUSP5P1, ALX4, PSPHP1, PDIA3, OR7C2, XRCC6P2, HMGA1P8, MFN1, TIGD3, DTL, GJA3, RP11-989E6.13, TEX19, PAK5, SUMF2, MYBL2, GAPDH, LHX3, TMEM150A, CYP2F1, NDC1, RP4-738P11.4,
TSSK6, HMGA1P3, SRP9P1, PLS3, RP11-262H14.5, CCT6A, STYXL2, MLH3, GALK2, CHERP, YWHAZP2, FOXM1, PPIAP9, POLD2P1, RP11-58K22.2, CRYBB2, DROSHA, YBX1P2, MSN, PADI3, IQCJ-SCHIP1, UNC13D, CCT5, B4GALT5, RANP1,
AL021546.6, RP11-54D18.2, GTF2IP5, WNT3A, ANLN, NUDT21, RPS27P15, POTEF, PEX6, DHTKD1, CAPN1, CDCA5, PPM1G, SLC25A6, UBE2N, FAM78A, YWHAG, RP11-500M8.7, CPLX1, EPHB1, SLC17A4, CDH3, RP5-1022E24.6, FAM53A, YBX1,
HDGF, OPN3, ALPP, CCDC187, HSPE1P3, MYOF, RP4-641G12.4, PTK2, SLC25A11, HOXC9, TMEM250, LPCAT1, PIGK, RPA1, PTER, SPOUT1, LAMA5, RP5-1052I5.2, KCNH4, RANGAP1, RP11-603B24.2, RWDD4P2, EIF4H, ANXA2P1, RPN2
